Organism: Saccharomyces cerevisiae S288C
Source: Gene Ontology annotations
Aspect: cellular component
Evidence codes: IBA biological aspect of ancestor; IDA direct assay; IPI physical interaction

Genes annotated directly (2):
- SLX5: part of, IPI PMID:11139495; IDA PMID:17848550; IBA
- SLX8: part of, IPI PMID:11139495; IDA PMID:17848550

GO term: SUMO-targeted ubiquitin ligase complex
A nuclear ubiquitin ligase complex that specifically targets SUMOylated proteins; the complex is formed of homodimers or heterodimers of RNF4 family ubiquitin ligases and is conserved in eukaryotes.
Identifier: GO:0033768
Parent terms: is a nuclear ubiquitin ligase complex
